Disease: hypogonadotropic hypogonadism 5 with or without anosmia
Species: Rattus norvegicus
Database: Alliance of Genome Resources disease annotations
Description: A hypogonadotropic hypogonadism that is characterized by autosomal dominant inheritance and has material basis in heterozygous mutation in the CHD7 gene on chromosome 8q12.
Identifier: DOID:0090084
Synonyms: HH5
Parent terms: is a autosomal dominant disease; is a hypogonadotropic hypogonadism
Evidence codes: IEA electronic annotation

Associated genes (1):
- Chd7 (chromodomain helicase DNA binding protein 7): implicated via orthology, IEA based on CHD7 (Hsa)
